Red blood cell (erythrocyte), Placenta
Homo sapiens, CellMarker 2.0

Cell Ontology: CL:0000232
Papers: Integrative single-cell and cell-free plasma RNA transcriptomics elucidates placental cellular dynamics. Proceedings of the National Academy of Sciences of the United States of America 2017 (PMID 28830992)
Tissue: Placenta
Condition: normal

Marker genes (4):
- ALAS2 (5'-aminolevulinate synthase 2): single-cell sequencing (PMID 28830992)
- HBB (hemoglobin subunit beta): single-cell sequencing (PMID 28830992)
- HBG1 (hemoglobin subunit gamma 1): single-cell sequencing (PMID 28830992)
- HBA1 (hemoglobin subunit alpha 1): single-cell sequencing (PMID 28830992)
